Organism: Homo sapiens
Source: Enrichr library Orphanet Augmented 2021
Set type: genes associated with a disease
Resource: http://www.orphadata.org/

Genes (103):
- ABI1 (abl interactor 1)
- ACAP2 (ArfGAP with coiled-coil, ankyrin repeat and PH domains 2)
- ACTR3 (actin related protein 3)
- AFTPH (aftiphilin)
- ANKRD49 (ankyrin repeat domain 49)
- ARMC8 (armadillo repeat containing 8)
- ARPC2 (actin related protein 2/3 complex subunit 2)
- ATP11B (ATPase phospholipid transporting 11B (putative))
- B2M (beta-2-microglobulin)
- CAPZA1 (capping actin protein of muscle Z-line subunit alpha 1)
- CCDC18 (coiled-coil domain containing 18)
- CCM2 (CCM2 scaffold protein)
- CDC40 (cell division cycle 40)
- CDC42SE2 (CDC42 small effector 2)
- CEPT1 (choline/ethanolamine phosphotransferase 1)
- CRBN (cereblon)
- CRLF3 (cytokine receptor like factor 3)
- CWC22 (CWC22 spliceosome associated protein)
- DCLRE1C (DNA cross-link repair 1C)
- DCUN1D1 (defective in cullin neddylation 1 domain containing 1)
- ELF1 (E74 like ETS transcription factor 1)
- FGFR1OP2 (FGFR1 oncogene partner 2)
- FIP1L1 (factor interacting with PAPOLA and CPSF1)
- FOXN2 (forkhead box N2)
- GGNBP2 (gametogenetin binding protein 2)
- HELQ (helicase, POLQ like)
- ING3 (inhibitor of growth family member 3)
- IRAK4 (interleukin 1 receptor associated kinase 4)
- ITSN2 (intersectin 2)
- KRIT1 (KRIT1 ankyrin repeat containing)
- LINS1 (lines homolog 1)
- LSM8 (LSM8 homolog, U6 small nuclear RNA associated)
- MARCHF7 (membrane associated ring-CH-type finger 7)
- MAT2B (methionine adenosyltransferase 2 non-catalytic beta subunit)
- MBD4 (methyl-CpG binding domain 4, DNA glycosylase)
- MBNL1 (muscleblind like splicing regulator 1)
- METTL4 (methyltransferase 4, N6-adenosine)
- MIER1 (MIER1 transcriptional regulator)
- MIS18BP1 (MIS18 binding protein 1)
- MITD1 (microtubule interacting and trafficking domain containing 1)
- MOB1A (MOB kinase activator 1A)
- MORC3 (MORC family CW-type zinc finger 3)
- MTRF1 (mitochondrial translation release factor 1)
- NCK1 (NCK adaptor protein 1)
- NGLY1 (N-glycanase 1)
- NMI (N-myc and STAT interactor)
- NOL8 (nucleolar protein 8)
- NPAT (nuclear protein, coactivator of histone transcription)
- NT5C3A (5'-nucleotidase, cytosolic IIIA)
- OSBPL8 (oxysterol binding protein like 8)
- OSTF1 (osteoclast stimulating factor 1)
- PDCD10 (programmed cell death 10)
- PHF20L1 (PHD finger protein 20 like 1)
- PIGB (phosphatidylinositol glycan anchor biosynthesis class B)
- PPHLN1 (periphilin 1)
- PPP1R12A (protein phosphatase 1 regulatory subunit 12A)
- PPP2R3C (protein phosphatase 2 regulatory subunit B''gamma)
- PPP2R5C (protein phosphatase 2 regulatory subunit B'gamma)
- PPP4R3B (protein phosphatase 4 regulatory subunit 3B)
- PPWD1 (peptidylprolyl isomerase domain and WD repeat containing 1)
- PTPN2 (protein tyrosine phosphatase non-receptor type 2)
- RAP1B (RAP1B, member of RAS oncogene family)
- RASA2 (RAS p21 protein activator 2)
- RECQL (RecQ like helicase)
- RESF1 (retroelement silencing factor 1)
- RMC1 (regulator of MON1-CCZ1)
- RNASEH2B (ribonuclease H2 subunit B)
- RNF6 (ring finger protein 6)
- ROCK1 (Rho associated coiled-coil containing protein kinase 1)
- RPAP3 (RNA polymerase II associated protein 3)
- RSBN1L (round spermatid basic protein 1 like)
- SACM1L (SAC1 like phosphatidylinositide phosphatase)
- SCAF11 (SR-related CTD associated factor 11)
- SCLT1 (sodium channel and clathrin linker 1)
- SETX (senataxin)
- SHOC2 (SHOC2 leucine rich repeat scaffold protein)
- SLC25A40 (solute carrier family 25 member 40)
- SLU7 (spliceosome associated SLU7)
- SNAP23 (synaptosome associated protein 23)
- STK17A (serine/threonine kinase 17a)
- STK17B (serine/threonine kinase 17b)
- STK4 (serine/threonine kinase 4)
- STXBP3 (syntaxin binding protein 3)
- STYX (serine/threonine/tyrosine interacting protein)
- SYF2 (SYF2 pre-mRNA splicing factor)
- TANK (TRAF family member associated NFKB activator)
- TENT2 (terminal nucleotidyltransferase 2)
- TLK1 (tousled like kinase 1)
- TNFAIP8 (TNF alpha induced protein 8)
- TPP2 (tripeptidyl peptidase 2)
- TRNT1 (tRNA nucleotidyl transferase 1)
- TUT7 (terminal uridylyl transferase 7)
- UBE2D3 (ubiquitin conjugating enzyme E2 D3)
- UPF2 (UPF2 regulator of nonsense mediated mRNA decay)
- USP15 (ubiquitin specific peptidase 15)
- VPS4B (vacuolar protein sorting 4 homolog B)
- WASHC3 (WASH complex subunit 3)
- WASHC4 (WASH complex subunit 4)
- ZCCHC7 (zinc finger CCHC-type containing 7)
- ZMYM5 (zinc finger MYM-type containing 5)
- ZMYM6 (zinc finger MYM-type containing 6)
- ZNF267 (zinc finger protein 267)
- ZNF800 (zinc finger protein 800)

Set: Familial cerebral cavernous malformation ORPHA:221061
